Myopia 6
Homo sapiens, Enrichr library Rare Diseases AutoRIF ARCHS4 Predictions

Set type: genes associated with a disease
Resource: https://amp.pharm.mssm.edu/geneshot/

Genes (200):
ABL1, ACTN1, ACTN4, ADAM9, ADAMTS2, ADGRA2, AFAP1, AKT1, ANGPTL2, ANKRD52, ANO6, ANXA5, ARHGEF17, ATN1, ATP2B4, ATRN, BGN, BMP1, C1R, C1S, CALD1, CALU, CAPN2, CAVIN1, CCDC80,
CD151, CD248, CD81, CDC42BPB, CDC42EP1, CDH11, CHPF, CHPF2, CKAP4, CLIC4, CLMP, CNOT12, COL12A1, COL16A1, COL1A1, COL1A2, COL3A1, COL4A2, COL5A1, COL5A2, COL6A1, COL6A2, COL6A3, COPZ2, CREB3L1,
CRIM1, CRTAP, CTHRC1, CTIF, CYB5R3, CYTH3, DAB2, DDR2, DKK3, ECE1, EFEMP2, EHD2, EMILIN1, EPAS1, ERF, EVC, EXT1, FAM114A1, FBLN2, FBLN5, FBN1, FKBP10, FKBP9, FLNA, FN1,
FNDC3B, FRMD6, FSTL1, GALNT2, GANAB, GAS6, GNG12, GPC1, H6PD, HDLBP, HEG1, HTRA1, IGFBP4, IGFBP6, IGFBP7, IL6ST, INF2, ISLR, ITGB1, ITGB5, ITGBL1, JCAD, KANK2, KIRREL1, LAMA4,
LAMB1, LAMB2, LAMC1, LAMP1, LASP1, LGALS1, LMNA, LOX, LOXL1, LOXL2, LRP1, LTBP2, LTBP3, MAP4, MARVELD1, MICAL2, MMP14, MMP2, MPRIP, MRC2, MRGPRF, MXRA7, MXRA8, MYH9, MYL9,
MYLK, MYO1C, MYOF, NAGLU, NCOR2, NDST1, NFE2L1, NIBAN2, NID1, NID2, NOMO1, NTN4, NUCB1, OSMR, P4HB, PALM2AKAP2, PARVA, PCOLCE, PDGFRB, PIP5K1C, PLEKHM2, PLOD1, PLXNB2, POFUT2, PRRX1,
PTK7, PTPRM, PXDC1, PXDN, RAB11FIP5, RCN3, RRAS, RRBP1, SCARF2, SDF4, SEC24D, SEC61A1, SELENON, SERPINH1, SH3PXD2A, SH3PXD2B, SHC1, SKI, SLC12A4, SLC39A13, SLC39A7, SNX33, SORBS3, SPARC, SPTBN1,
SSC5D, SUPT6H, SURF4, SYDE1, TAGLN, TAOK2, TBC1D2B, TFE3, THBS1, TIMP2, TLN1, TMEM63B, TNS2, TNS3, TPM4, TRAM2, TRIO, TSPAN9, VASN, VEGFC, WDR1, ZC3H7B, ZCCHC24, ZDHHC5, ZSWIM8
